Set: regulation of cell development
Species: Homo sapiens
Database: Harmonizome dataset GO Biological Process Annotations 2025
Description: Any process that modulates the rate, frequency or extent of the progression of the cell over time, from its formation to the mature structure. Cell development does not include the steps involved in committing a cell to a specific fate. (Gene Ontology, GO_0060284)
Link: http://amigo.geneontology.org/amigo/term/GO:0060284
Set type: biological process
Association: gene-biological process associations from curated gene annotations
Measurement: association by literature curation

Genes (53):
- ADGRA2 (adhesion G protein-coupled receptor A2)
- AKT1 (AKT serine/threonine kinase 1)
- ANXA2 (annexin A2)
- ASCL1 (achaete-scute family bHLH transcription factor 1)
- ASCL2 (achaete-scute family bHLH transcription factor 2)
- BHLHE40 (basic helix-loop-helix family member e40)
- BHLHE41 (basic helix-loop-helix family member e41)
- BMAL1 (basic helix-loop-helix ARNT like 1)
- BRD1 (bromodomain containing 1)
- BRPF3 (bromodomain and PHD finger containing 3)
- CLOCK (clock circadian regulator)
- CTNNB1 (catenin beta 1)
- CX3CL1 (C-X3-C motif chemokine ligand 1)
- CX3CR1 (C-X3-C motif chemokine receptor 1)
- DLL1 (delta like canonical Notch ligand 1)
- DOCK7 (dedicator of cytokinesis 7)
- FBXO22 (F-box protein 22)
- FXR1 (FMR1 autosomal homolog 1)
- GFI1B (growth factor independent 1B transcriptional repressor)
- GRN (granulin precursor)
- HDAC9 (histone deacetylase 9)
- HELT (helt bHLH transcription factor)
- HES2 (hes family bHLH transcription factor 2)
- HES3 (hes family bHLH transcription factor 3)
- HES5 (hes family bHLH transcription factor 5)
- HES6 (hes family bHLH transcription factor 6)
- HES7 (hes family bHLH transcription factor 7)
- HEY1 (hes related family bHLH transcription factor with YRPW motif 1)
- HEY2 (hes related family bHLH transcription factor with YRPW motif 2)
- HEYL (hes related family bHLH transcription factor with YRPW motif like)
- HLTF (helicase like transcription factor)
- HMGB2 (high mobility group box 2)
- HOXA11 (homeobox A11)
- IL1B (interleukin 1 beta)
- ING5 (inhibitor of growth family member 5)
- INS (insulin)
- KAT6A (lysine acetyltransferase 6A)
- KAT6B (lysine acetyltransferase 6B)
- LEF1 (lymphoid enhancer binding factor 1)
- LOC102724023 (glutamine amidotransferase class 1 domain containing 3B)
- MEAF6 (MYST/Esa1 associated factor 6)
- MYSM1 (Myb like, SWIRM and MPN domains 1)
- NACA (nascent polypeptide associated complex subunit alpha)
- PER2 (period circadian regulator 2)
- PRUNE1 (prune exopolyphosphatase 1)
- PTN (pleiotrophin)
- RHEB (Ras homolog, mTORC1 binding)
- RPS19 (ribosomal protein S19)
- S100A10 (S100 calcium binding protein A10)
- SLAMF8 (SLAM family member 8)
- WNT3 (Wnt family member 3)
- YAP1 (Yes1 associated transcriptional regulator)
- YTHDF2 (YTH N6-methyladenosine RNA binding protein F2)
